Organism: Sus scrofa
Source: Gene Ontology annotations
Aspect: cellular component
Evidence codes: IEA electronic annotation

Genes annotated directly (2):
- A1CF (APOBEC1 complementation factor): part of, IEA
- APOBEC1: part of, IEA

GO term: apolipoprotein B mRNA editing enzyme complex
Protein complex that mediates editing of the mRNA encoding apolipoprotein B; catalyzes the deamination of C to U (residue 6666 in the human mRNA). Contains a catalytic subunit, APOBEC-1, and other proteins (e.g. human ASP; rat ASP and KSRP).
Identifier: GO:0030895
Synonyms: apoB mRNA editing enzyme complex; APOBEC
Parent terms: is a mRNA editing complex; is a nuclear protein-containing complex
